Organism: Sus scrofa
Source: Gene Ontology annotations
Aspect: biological process
Evidence codes: IBA biological aspect of ancestor; IEA electronic annotation; ISS sequence or structural similarity

Genes annotated directly (5):
- SACK1D (scaffolding CK1 anchoring protein D): involved in, IBA; IEA
- ARAF (A-Raf proto-oncogene, serine/threonine kinase): involved in, ISS
- ROS1 (ROS proto-oncogene 1, receptor tyrosine kinase): involved in, IBA
- TMEM127 (transmembrane protein 127): involved in, IBA
- GBA1 (glucosylceramidase beta 1): involved in, IEA; ISS

Genes annotated directly: involved in, IEA (10):
TTI1, GPAT3, TBCK, PKHD1, TREM2, GNA12, LAMTOR3, FBXO9, RRAGC, RRAGB

Further genes annotated to more specific terms (109):
A0A287A0E5, A0A5G2Q9Z5, AKT1S1, ARF5, ATM, ATP6V0D1, ATP6V1A, ATXN3, C9orf72, CASTOR1, CASTOR2, CEP192, CLEC16A, CTNS, CUL3, DDIT4, DEPDC5, DEPTOR, DGKQ, DYRK3, ENDOG, EP300, F10, F3, F7,
FLCN, FNIP1, FNIP2, GPR137B, GPR137C, GPR155, GSK3A, HDAC3, ITFG2, KICS2, KLHL22, KPTN, LAMTOR1, LAMTOR2, LAMTOR4, LAMTOR5, LARS1, LEP, MAPK3, MAT2A, MINAR1, MIOS, MLST8, NLK, NPC1,
NPRL2, NPRL3, OGT, OTUD5, OTUD7B, PELI1, PIH1D1, PIM1, PIP4P1, PREX1, PREX2, PRKAA1, PRKAA2, PRKACA, PRKACB, PSENEN, RBX1, RHEB, RHEBL1, RNF152, RNF167, RPS6KB1, RPTOR, RRAGA, RRAGD,
SAMTOR, SAR1A, SAR1B, SEC13, SESN1, SESN2, SESN3, SH3BP4, SLC38A9, SMCR8, SPAAR, SRC, SRMS, STAMBPL1, STING1, STK11, SYK, SZT2, TBC1D7, TBK1, TIPE1, TSC1, TSC2, TULP3, UBE2W,
UBR1, UBR2, USP4, USP7, USP9X, WAC, WDR24, WDR59, YWHAZ

GO term: regulation of TOR signaling
Any process that modulates the frequency, rate or extent of TOR signaling.
Identifier: GO:0032006
Synonyms: regulation of target of rapamycin signaling pathway; regulation of target of rapamycin signalling pathway; regulation of TOR signaling pathway; regulation of TOR signalling pathway
Parent terms: is a regulation of intracellular signal transduction
Regulates: regulates TOR signaling
Child terms with annotated genes: negative regulation of TOR signaling (53); positive regulation of TOR signaling (64); regulation of TORC1 signaling (90); regulation of TORC2 signaling (7)
